arginine metabolic process
Homo sapiens, Harmonizome dataset GO Biological Process Annotations 2025

The chemical reactions and pathways involving arginine, 2-amino-5-(carbamimidamido)pentanoic acid. (Gene Ontology, GO_0006525)

Link: http://amigo.geneontology.org/amigo/term/GO:0006525
Set type: biological process
Association: gene-biological process associations from curated gene annotations
Measurement: association by literature curation

Genes (12):
ART4, ASL, ASS1, DDAH1, LDLR, NAGS, NANOS1, NANOS2, NANOS3, OTC, SLC39A8, TINAGL1
